# HULC complex (GO:0033503)

Organism: Homo sapiens
Source: miEAA, GO Annotations indirect mature

microRNAs (240):
hsa-let-7b-5p, hsa-miR-101-3p, hsa-miR-103a-3p, hsa-miR-107, hsa-miR-1226-3p, hsa-miR-1227-5p, hsa-miR-1228-3p, hsa-miR-1229-3p, hsa-miR-1249-5p, hsa-miR-1251-3p, hsa-miR-1252-5p, hsa-miR-1262, hsa-miR-1264, hsa-miR-1270, hsa-miR-1273h-5p, hsa-miR-128-1-5p, hsa-miR-128-2-5p, hsa-miR-1296-5p, hsa-miR-1303, hsa-miR-142-3p, hsa-miR-144-3p, hsa-miR-149-3p, hsa-miR-1825, hsa-miR-1827, hsa-miR-185-3p,
hsa-miR-186-5p, hsa-miR-19a-3p, hsa-miR-19b-3p, hsa-miR-20b-3p, hsa-miR-214-5p, hsa-miR-219b-3p, hsa-miR-221-3p, hsa-miR-224-3p, hsa-miR-25-5p, hsa-miR-2681-5p, hsa-miR-26a-5p, hsa-miR-27a-5p, hsa-miR-2861, hsa-miR-296-5p, hsa-miR-302c-3p, hsa-miR-302f, hsa-miR-30b-3p, hsa-miR-30c-1-3p, hsa-miR-30c-2-3p, hsa-miR-3116, hsa-miR-3122, hsa-miR-3137, hsa-miR-3151-5p, hsa-miR-3174, hsa-miR-3179,
hsa-miR-3182, hsa-miR-3190-5p, hsa-miR-3202, hsa-miR-331-3p, hsa-miR-34a-5p, hsa-miR-3613-3p, hsa-miR-3672, hsa-miR-3674, hsa-miR-3686, hsa-miR-3689a-3p, hsa-miR-3689b-3p, hsa-miR-3689c, hsa-miR-371a-5p, hsa-miR-371b-5p, hsa-miR-372-5p, hsa-miR-373-5p, hsa-miR-376a-3p, hsa-miR-376a-5p, hsa-miR-376b-3p, hsa-miR-377-3p, hsa-miR-3913-5p, hsa-miR-3919, hsa-miR-3920, hsa-miR-3926, hsa-miR-3942-5p,
hsa-miR-4269, hsa-miR-4278, hsa-miR-4287, hsa-miR-4423-5p, hsa-miR-4438, hsa-miR-4447, hsa-miR-4469, hsa-miR-4472, hsa-miR-4492, hsa-miR-4498, hsa-miR-4504, hsa-miR-4505, hsa-miR-450a-1-3p, hsa-miR-4524a-3p, hsa-miR-4525, hsa-miR-4535, hsa-miR-454-5p, hsa-miR-4641, hsa-miR-4649-3p, hsa-miR-4666a-5p, hsa-miR-4683, hsa-miR-4685-3p, hsa-miR-4694-3p, hsa-miR-4695-5p, hsa-miR-4701-3p,
hsa-miR-4703-5p, hsa-miR-4707-3p, hsa-miR-4715-3p, hsa-miR-4716-3p, hsa-miR-4722-3p, hsa-miR-4722-5p, hsa-miR-4726-3p, hsa-miR-4728-5p, hsa-miR-4732-5p, hsa-miR-4738-3p, hsa-miR-4740-3p, hsa-miR-4747-5p, hsa-miR-4750-5p, hsa-miR-4760-5p, hsa-miR-4763-5p, hsa-miR-4773, hsa-miR-4776-5p, hsa-miR-4781-3p, hsa-miR-4786-3p, hsa-miR-4786-5p, hsa-miR-4802-3p, hsa-miR-4802-5p, hsa-miR-483-5p, hsa-miR-491-3p, hsa-miR-5000-5p,
hsa-miR-5001-5p, hsa-miR-5010-5p, hsa-miR-5089-5p, hsa-miR-5186, hsa-miR-518a-5p, hsa-miR-5196-5p, hsa-miR-520d-5p, hsa-miR-520f-3p, hsa-miR-522-3p, hsa-miR-524-5p, hsa-miR-527, hsa-miR-539-5p, hsa-miR-541-3p, hsa-miR-548ac, hsa-miR-548as-3p, hsa-miR-548at-5p, hsa-miR-548bb-3p, hsa-miR-548d-3p, hsa-miR-548h-3p, hsa-miR-548s, hsa-miR-548z, hsa-miR-5680, hsa-miR-5700, hsa-miR-5787, hsa-miR-6073,
hsa-miR-6076, hsa-miR-6079, hsa-miR-6085, hsa-miR-6089, hsa-miR-6134, hsa-miR-615-5p, hsa-miR-616-5p, hsa-miR-619-5p, hsa-miR-620, hsa-miR-6501-5p, hsa-miR-6504-3p, hsa-miR-6506-5p, hsa-miR-651-3p, hsa-miR-6513-5p, hsa-miR-6514-3p, hsa-miR-6515-5p, hsa-miR-654-5p, hsa-miR-655-5p, hsa-miR-658, hsa-miR-661, hsa-miR-665, hsa-miR-6715b-5p, hsa-miR-6724-5p, hsa-miR-6727-3p, hsa-miR-6732-5p,
hsa-miR-6736-5p, hsa-miR-6747-3p, hsa-miR-6748-5p, hsa-miR-6751-5p, hsa-miR-6752-3p, hsa-miR-6752-5p, hsa-miR-6756-5p, hsa-miR-6761-3p, hsa-miR-6762-5p, hsa-miR-6766-5p, hsa-miR-6769a-5p, hsa-miR-6769b-5p, hsa-miR-6773-5p, hsa-miR-6778-3p, hsa-miR-6779-5p, hsa-miR-6780a-5p, hsa-miR-6785-5p, hsa-miR-6788-5p, hsa-miR-6789-5p, hsa-miR-6794-5p, hsa-miR-6797-3p, hsa-miR-6797-5p, hsa-miR-6799-5p, hsa-miR-6803-5p, hsa-miR-6804-3p,
hsa-miR-6804-5p, hsa-miR-6805-5p, hsa-miR-6808-5p, hsa-miR-6811-3p, hsa-miR-6813-5p, hsa-miR-6824-5p, hsa-miR-6832-5p, hsa-miR-6835-5p, hsa-miR-6840-3p, hsa-miR-6842-5p, hsa-miR-6845-5p, hsa-miR-6849-3p, hsa-miR-6864-3p, hsa-miR-6867-3p, hsa-miR-6881-5p, hsa-miR-6883-3p, hsa-miR-6883-5p, hsa-miR-6890-5p, hsa-miR-6893-5p, hsa-miR-6894-3p, hsa-miR-7-5p, hsa-miR-7106-5p, hsa-miR-7110-5p, hsa-miR-7113-3p, hsa-miR-7150,
hsa-miR-7151-3p, hsa-miR-744-3p, hsa-miR-744-5p, hsa-miR-762, hsa-miR-769-5p, hsa-miR-7704, hsa-miR-7854-3p, hsa-miR-8061, hsa-miR-877-3p, hsa-miR-887-5p, hsa-miR-921, hsa-miR-92a-2-5p, hsa-miR-92a-3p, hsa-miR-940, hsa-miR-942-3p
